Transcription factor: Maf (MAF bZIP transcription factor)
Species: Mus musculus
Database: TransmiR v3, ChIP-seq

Level 1: binding at a predicted promoter (47):
mmu-mir-698, mmu-mir-8119, mmu-mir-8095, mmu-mir-7653, mmu-mir-7040, mmu-mir-6973a, mmu-mir-7057, mmu-mir-330, mmu-mir-1931, mmu-mir-1942, mmu-mir-449a, mmu-mir-688, mmu-mir-30c-1, mmu-mir-1893, mmu-mir-7011, mmu-mir-7030, mmu-mir-1962, mmu-mir-103-2, mmu-mir-22, mmu-mir-12198, mmu-mir-5624, mmu-mir-3084-1, mmu-mir-449c, mmu-mir-7237, mmu-mir-6361,
mmu-mir-6904, mmu-mir-6927, mmu-mir-6391, mmu-mir-7226, mmu-mir-151, mmu-mir-449b, mmu-mir-7081, mmu-mir-1843a, mmu-let-7i, mmu-mir-142b, mmu-mir-5615-1, mmu-mir-6387, mmu-mir-1948, mmu-mir-30e, mmu-mir-3473e, mmu-mir-155, mmu-mir-3971, mmu-mir-7084, mmu-mir-7656, mmu-mir-7005, mmu-mir-6236, mmu-mir-101c

Level 2: binding at a promoter supported by high-throughput data (13):
mmu-mir-5125, mmu-mir-207, mmu-mir-148a, mmu-mir-146a, mmu-mir-499, mmu-mir-6905, mmu-mir-21a, mmu-mir-29b-1, mmu-mir-3967, mmu-mir-219b, mmu-mir-7012, mmu-mir-7033, mmu-mir-29a
